VCP-NPL4-UFD1 AAA ATPase complex
Gallus gallus, Gene Ontology annotations

A multiprotein ATPase complex required for the efficient dislocation of ER-lumenal degradation substrates, and their subsequent proteolysis by the proteasome. In budding yeast, this complex includes Cdc48p, Npl4p and Ufd1p proteins. In mammals, this complex includes a hexamer of VCP/p97 (a cytosolic ATPase) and trimers of each of its cofactors UFD1L and NPL4 (NPLOC4) (e.g. a 6:3:3 stoichiometry).

Identifier: GO:0034098
Synonyms: p97-Ufd1-Npl4 complex
Parent terms: is a membrane protein complex; is a endoplasmic reticulum protein-containing complex; part of endoplasmic reticulum membrane
Aspect: cellular component
Evidence codes: IBA biological aspect of ancestor; IEA electronic annotation

Genes annotated directly (6):
- FAF1 (Fas associated factor 1): part of, IEA
- FAF2 (Fas associated factor family member 2): part of, IEA
- SPATA5L1 (spermatogenesis associated 5 like 1): part of, IBA
- UBXN7 (UBX domain protein 7): part of, IEA
- VCP (valosin containing protein): part of, IBA
- UFD1 (ubiquitin recognition factor in ER associated degradation 1): part of, IBA; IEA
